Organism: Homo sapiens
Source: ChEA3, ENCODE ChIP-seq library
Content: genes bound by the factor in one ENCODE ChIP-seq experiment

Putative targets (103):
PRDM14 MACROH2A1 MRPL57 CIBAR1-DT ID1 CS ASB8 PSMD9 RIF1 PEX3 HMGB2 DUSP6 ESRG SPEF2 IER5L CNN3 ZNF429 RP9P ADAT2 MRPL27 BLCAP PPM1K SOCS4 PAG1 CIBAR1
VENTX NTMT2 DHX8 RNF34 GANAB ZFP42 TTC31 EME1 LRRTM3 CCDC142 MIR4708 MFGE8 SSBP2 PGAP3 RPF1 VPS33A WDHD1 ERBB2 NEUROD4 HEXA CDC45 FBXW11 PLEKHG3 DVL2 HES5
ZNF518B TCF7L1 ANXA3 BLOC1S1 GNPTG SFRP2 PPP1R16B MYLK3 HESX1 SKA3 GADD45G SLC7A5P2 KLF6 MIR663A STIL FBP1 GOLGB1 LAMP1 DDOST SYT6 RBM47 SMTNL1 CCN2 CER1 PSIP1
AP3B1 RHEBL1 AKIRIN1 TUT1 ASXL1 MARVELD2 TSKU RPRM NFE2L3 RAC1 SRD5A3 MIR2277 APH1A NDUFAF1 SLC2A8 TOP3B CDH10 ABHD2 OBI1 KCNB1 SCAF1 PALS1 SH3RF2 VAPB DHX32
ZNF3 COMMD4 UCK1

Experiment (factor, cell type, genome): NANOG H1HESC HG19
